EIF5B
Homo sapiens, miEAA, miRTarBase mature

microRNAs (3):
hsa-miR-15b-5p, hsa-miR-16-5p, hsa-miR-484
